Compound: R-(+)-METHANANDAMIDE
Species: Homo sapiens
Database: DGIdb

Targets (5):
- ALDH1A1 (aldehyde dehydrogenase 1 family member A1): DTC
- KCNK3 (potassium two pore domain channel subfamily K member 3): blocker; GuideToPharmacology
- KCNK9 (potassium two pore domain channel subfamily K member 9): inhibitor; GuideToPharmacology
- TDP1 (tyrosyl-DNA phosphodiesterase 1): DTC
- VDR (vitamin D receptor): DTC
